# dAMP biosynthetic process

Organism: Sus scrofa
Source: Gene Ontology annotations
Aspect: biological process
Evidence codes: IEA electronic annotation

The chemical reactions and pathways resulting in the formation of dAMP, deoxyadenosine monophosphate (2'-deoxyadenosine 5'-phosphate).

Genes annotated directly (3):
- ADK (adenosine kinase): involved in, IEA
- SLC4A4 (solute carrier family 4 member 4): involved in, IEA
- TK2 (thymidine kinase 2): involved in, IEA

Further genes annotated to more specific terms (1):
DGUOK

Identifier: GO:0006170
Synonyms: dAMP anabolism; dAMP biosynthesis; dAMP formation; dAMP synthesis
Parent terms: is a purine deoxyribonucleotide biosynthetic process; is a purine deoxyribonucleoside monophosphate biosynthetic process; is a dAMP metabolic process
Child terms with annotated genes: dAMP salvage (1)
